Relations of Homo sapiens PDE4C in curated interaction databases, through Pathway Commons

PDE4C interacts with DDIT4L (IntAct/BioGRID) [PMID 32296183]; GSC2 (IntAct/BioGRID) [PMID 32296183]; KLRK1 (IntAct/BioGRID) [PMID 32296183]; MAX (BIND) [PMID 12808131]; MEOX1 (IntAct/BioGRID) [PMID 32296183]; MEOX2 (BioGRID) [PMID 32296183]; MYC (BIND) [PMID 12808131]; OSGIN1 (IntAct/BioGRID) [PMID 32296183]; PAX6 (IntAct/BioGRID) [PMID 32296183]; SRI (IntAct/BioGRID) [PMID 25416956, 32296183]; ZNF280A (IntAct/BioGRID) [PMID 32296183].